carboxylic acid binding
Danio rerio, Gene Ontology annotations

Binding to a carboxylic acid, an organic acid containing one or more carboxyl (COOH) groups or anions (COO-).

Identifier: GO:0031406
Parent terms: is a anion binding; is a organic acid binding
Child terms with annotated genes: hyaluronic acid binding (20); folic acid binding (3); glycine binding (4); glutamate binding (1); L-ascorbic acid binding (17); monocarboxylic acid binding (16); sialic acid binding (4); arginine binding (3); icosanoid binding (1); L-leucine binding (2); L-DOPA binding (1); L-tyrosine binding (2)
Aspect: molecular function
Evidence codes: ISS sequence or structural similarity

Genes annotated directly (1):
- hif1an (hypoxia inducible factor 1 subunit alpha inhibitor): enables, ISS

Further genes annotated to more specific terms (71):
acana, acanb, acox3, acoxl, apoc1, avd, bcan, bckdhbl, cd44a, cd44b, cyp27c1, egln1a, egln1b, egln2, egln3, fabp10a, fabp10b, fabp1a, fabp1b.1, fabp1b.2, ftcd, ftcdnl1, glra1, glra3, glra4a,
glra4b, gpr143, gprc6a, hapln1a, hapln1b, hapln2, hapln4, hmmr, impg2a, laynb, lyve1a, lyve1b, mag, nags, ncana, ncanb, ogfod1, ogfod2, ogfod3, ora1, p3h1, p3h2, p3h3, p4ha1a, p4ha1b,
p4ha2, p4ha3, p4htmb, pcxb, plod1a, rbp1.1, rbp7a, sele, sesn3, sesn4, slc19a1, slc38a9, slc7a6, stab2, susd5, tmem175, tnfaip6, vcana, vdra, zgc:152670, zmp:0000000650
